Gene set: SP5 human tf ARCHS4 coexpression
Species: Homo sapiens
Database: Enrichr library ARCHS4 TFs Coexp
Set type: genes whose expression correlates most with the named gene across public RNA-seq samples
Resource: http://amp.pharm.mssm.edu/archs4

Genes (299):
ENTPD2, SSTR5, SMO, TEAD3, RPL41, PAH, CP, SLC26A1, TMEM198, SLC2A1, TMEM97, SSC4D, PYCR1, CRLF1, KLB, HDLBP, TF, CUL7, SERPINA6, NOMO1, RNF43, GLUD1, PRTG, IGDCC3, EML4,
CPN1, RAB17, FOXQ1, STK25, SLC6A8, SERPINA7, RPN2, LA16C-60H5.7, FOXB1, RRBP1, HPN, CCDC183, SERPINF1, NPAS2, ACSS3, IGSF1, SLC5A6, CHDH, QPRT, SLC17A9, GPC3, ASXL1, NPC1L1, FARP1, SCARB1,
TM4SF5, RP11-146E13.5, EFNA2, ETV4, BCAP31P1, DUSP9, RPL31, CHRD, NOB1, PLCXD1, RPL37A, BPIFB2, HNMT, MST1, VARS2, ALDH4A1, HIC2, APOA2, H1-0, SERPINA3, SNTB1, CFI, STAU1, MLXIPL, SLC39A4,
FKBP10, F10, ID1, COL9A3, ZNF511-PRAP1, CHPF, FBXO2, ZNRF3, ADRA2C, HLF, EPS8L2, C5, F5, RP11-496I2.5, SNX5, GPC6, FOXP4, SERPINA1, ASPSCR1, AHSG, HS6ST1, TRIM15, TTLL4, SERPINF2, SLC38A3,
ODAM, NMT1, FGFR4, SOAT2, NBEAL1, MBNL3, TM9SF4, ACSL4, FGFR3, DHRS2, HYAL1, LRP5, DQX1, SLC17A2, SERPINA5, ISM2, GLDC, NOMO2, FBXL21P, PLXNB1, LAMA5, NOP9, ACSL3, ARID3A, ABCC2,
PCYT2, NR0B2, UGT2B10, PABPN1, DGKK, MATN3, C2orf72, OBSL1, COASY, TRIB3, NID1, SLC12A4, RFNG, GPT2, BAG6, TEAD4, COL27A1, CAMSAP3, COL18A1, ALB, UBFD1, KHNYN, ETFB, PRODH2, ARSL,
SLC13A5, PIGZ, PLCG1, SNORC, MST1P2, NKX1-2, PPP1R14BP2, PKD1P5, SLC16A3, ATRN, PCSK6, GAL3ST2, SLC13A3, PAQR9, FST, ARHGEF16, FGL1, IGF2BP1, FOXA3, TMEM256, SMYD5, PRKAB2, RP11-1212A22.1, C2, SEPTIN9,
ACIN1, ARSI, CPN2, PROC, MTSS2, PECR, TGFBR3, CARD10, SERPIND1, LRRC3, NR5A1, EPO, SERPINA11, SMPD4, AC005077.14, AGT, SPRED2, PABPC1L, PCK2, EHBP1, RPLP1, SLC25A10, SEMA4G, FRAS1, AXIN2,
TRIM50, CYP2W1, ADH6, CHCHD3, MOGS, GDF15, GPRC5C, SSUH2, ITIH2, ITPKA, LGR5, AC009133.22, ITIH3, POR, AGFG2, ALDH1B1, TRIM24, SLC25A13, TJP2, NEU4, ERBB3, AHCY, APOB, AGMAT, KAAG1,
ABCC6P1, SLC22A31, RPS6KA3, C4A, BCAM, GJB1, RELN, ATP7B, HSPD1, P4HB, C20orf204, NT5DC2, SMLR1, AMBP, ZNF512B, ANGPTL8, RTKN, IPO4, SLC16A13, POLRMT, BP-21264C1.1, PDIA6, SEMA3B, ATXN2L, DCDC2,
ABCC6, BMP4, IGFBP1, SLC39A7, ASGR2, FBXO31, AGPAT1, SLC26A6, STK35, AL513122.1, EPOP, FTCD, SLC39A14, ZMYM3, TRIM71, F2, ELP1, ASGR1, AJUBA, NKD1, GMDS, PEG3, APOH, HNF4A, SEC23A,
A2M, VIL1, RP11-958N24.1, IGF2, FREM1, PDIA4, PRAG1, BCL2L1, CTC-360G5.8, C4B_2, DCAF11, PCSK9, ADGRG6, SLC5A9, VWCE, MMP15, ENTPD6, C3, APOM, MAN1A1, ARFGAP1, SHB, RP11-404G16.2, RHBG
